X-linked chronic idiopathic intestinal pseudo-obstruction
Homo sapiens, Alliance of Genome Resources disease annotations

An intestinal pseudo-obstruction that has material basis in mutations in the FLNA gene on chromosome Xq28.

Identifier: DOID:0080681
Synonyms: CIIP; CIIPX; CIIP, X-LINKED; Congenital Idiopathic Intestinal Pseudoobstruction; Intestinal pseudoobstruction chronic idiopathic; Intestinal Pseudoobstruction, Neuronal, Chronic Idiopathic, with Central Nervous System Involvement
Parent terms: is a X-linked recessive disease; is a intestinal pseudo-obstruction
Evidence codes: IAGP association of genotype and phenotype

Associated genes (1):
- FLNA (filamin A): implicated, IAGP
